deSUMOylase activity
Xenopus tropicalis, Gene Ontology annotations

An thiol-dependent isopeptidase activity that cleaves SUMO from a target protein to which it is conjugated.

Identifier: GO:0016929
Synonyms: SUMO-specific isopeptidase activity; SUMO-specific protease activity
Parent terms: is a cysteine-type peptidase activity; is a ubiquitin-like protein peptidase activity
Aspect: molecular function
Evidence codes: IBA biological aspect of ancestor

Genes annotated directly (2):
- senp1 (SUMO specific peptidase 1): enables, IBA
- senp3 (SUMO specific peptidase 3): enables, IBA
